# Unusual bronchiolitis

Organism: Homo sapiens
Source: Human Phenotype Ontology gene annotations

Increased susceptibility to bronchiolitis (inflammation of the bronchioles) as manifested by recurrent or severe epsiodes of bronchiolitis.

Genes with this phenotype in their diseases (19):
- IL27RA (interleukin 27 receptor subunit alpha): Immunodeficiency 134 (Epstein-Barr virus-specific) (OMIM:621405, 1/1)
- PLEC (plectin): Plectin-related limb-girdle muscular dystrophy R17 (ORPHA:254361, very rare)
- SOX17 (SRY-box transcription factor 17): primary pulmonary hypertension 7 (OMIM:621248, 1/1)
- SDCCAG8 (SHH signaling and ciliogenesis regulator SDCCAG8): Bardet-Biedl syndrome 16 (OMIM:615993)
- TAP1 (transporter 1, ATP binding cassette subfamily B member): MHC class I deficiency 1 (OMIM:604571)
- ITPR3 (inositol 1,4,5-trisphosphate receptor type 3): immunodeficiency 133 (OMIM:621254, 1/1)
- KMT2D (lysine methyltransferase 2D): Kabuki syndrome 1 (OMIM:147920, 1/1)
- RFC4 (replication factor C subunit 4): Morimoto-Ryu-Malicdan neuromuscular syndrome (OMIM:621010, 1/1)
- IRF4 (interferon regulatory factor 4): immunodeficiency 131 (OMIM:621097, 1/5)
- PLCG2 (phospholipase C gamma 2): autoinflammation-PLCG2-associated antibody deficiency-immune dysregulation (OMIM:614878, 2/2)
- CD274 (CD274 molecule): infantile onset multisystem autoimmune disease 5 (OMIM:621235, 1/2)
- SLC35C1 (solute carrier family 35 member C1): leukocyte adhesion deficiency type II (OMIM:266265, 1/2)
- ALDH18A1 (aldehyde dehydrogenase 18 family member A1): Autosomal dominant cutis laxa (ORPHA:90348, occasional)
- ELN (elastin): Autosomal dominant cutis laxa (ORPHA:90348, occasional)
- KDM6A (lysine demethylase 6A): Kabuki syndrome 1 (OMIM:147920, 1/1)
- RAG1 (recombination activating 1): Alpha/Beta T-Cell Lymphopenia with Gamma/Delta T-Cell Expansion, Severe Cytomegalovirus Infection, and Autoimmunity (OMIM:609889, 1/1)
- FBLN5 (fibulin 5): Autosomal dominant cutis laxa (ORPHA:90348, occasional)
- CILK1 (ciliogenesis associated kinase 1): Cranioectodermal dysplasia 6 (OMIM:621337, 1/1)
- GBA1 (glucosylceramidase beta 1): Gaucher disease type II (OMIM:230900, 1/2)

Genes in whose patients this phenotype was looked for and not seen (1):
- FLT3LG (fms related receptor tyrosine kinase 3 ligand): immunodeficiency 125 (OMIM:620926, 0/1)

Further genes annotated to more specific terms (3):
EGFR, FCHO1, SCNN1A

Identifier: HP:0011950
Parent terms: is a Unusual lower respiratory tract infection
Child terms with annotated genes: Recurrent bronchiolitis (3)
